Organism: Homo sapiens
Source: miRecords validated targets

Validated targets (4):
- SLC38A1 (solute carrier family 38 member 1): PMID 21885853
- ABCA1 (ATP binding cassette subfamily A member 1): PMID 21885853
- EPHA7 (EPH receptor A7): PMID 21885853
- Mytl1: PMID 21885853

microRNA: hsa-miR-758
